# regulation of meiotic cell cycle

Organism: Homo sapiens
Source: Harmonizome dataset GO Biological Process Annotations 2025
Set type: biological process
Association: gene-biological process associations from curated gene annotations
Measurement: association by literature curation

Any process that modulates the rate or extent of progression through the meiotic cell cycle. (Gene Ontology, GO_0051445)

Genes (21):
DUSP12, CDC23, ANAPC15, ANAPC11, ANAPC7, CDC16, ANAPC10, CDC26, FZR1, ANAPC13, METTL3, ANAPC1, ANAPC4, ANAPC16, CDC27, CDC20, SPATA22, NPPC, CNTD1, ANAPC2, ANAPC5

Link: http://amigo.geneontology.org/amigo/term/GO:0051445
